Organism: Caenorhabditis elegans
Source: Alliance of Genome Resources disease annotations
Evidence codes: IEA electronic annotation

Associated genes (2):
- csb-1 (DNA repair and recombination protein RAD54-like): implicated via orthology, IEA based on ERCC6 (Hsa)
- F53H4.6 (DNA repair and recombination protein RAD54-like): implicated via orthology, IEA based on ERCC6 (Hsa)

Disease: cerebrooculofacioskeletal syndrome 1
A cerebrooculofacioskeletal syndrome that has material basis in homozygous or compound heterozygous mutation in the ERCC6 gene on chromosome 10q11.
Identifier: DOID:0080911
Synonyms: COFS1; Pena-Shokeir syndrome, type II
Parent terms: is a cerebrooculofacioskeletal syndrome
